Set: MP_ABNORMAL_LONG_TERM_POTENTIATION
Species: Mus musculus
Database: MSigDB 2026.2.Mm, Mammalian Phenotype Ontology
Description: alterations in a persistent robust synaptic response induced by synchronous stimulation of pre- and postsynaptic cells
Exact source: MP:0002207

Members (226):
Camk2a Ksr1 Ptn Lrp8 Kcnab1 Htr2c Oprl1 Ppp1r1a Camk2b Grin2b Kif17 Rin1 Add2 Vdac1 Nbea Oprm1 Sct Adap1 Nova2 Igsf11 Lama2 Calhm2 Cpeb1 Mbnl2 Fgf14
Ap3m2 Btbd9 Shisa7 Doc2a Atrx Cacng8 Slc6a3 Atad1 Prkacb Wasf1 Nhlrc1 Crbn Akap5 Pde4b Ptprd Chrd Cacnb3 Dgcr8 Phf8 Nsmf Tspan6 Prkcg Gripap1 Shank2 Crmp1
Sp4 Chst10 Cd247 Syngap1 Spred1 Synpo Lhx5as1 Rnf19a Grin1 Srcin1 Wwc1 Rims1 Sctr Efnb3 St8sia4 Cnga2 Nrxn3 Slc8a2 Mecp2 P2rx4 Nos1 Prkar1b Pdzd8 Mas1 Slc18a2
Cpne6 Arhgef6 Jade2 Caln1 Gria3 Gabra5 Vldlr Mapk9 Mbd1 C3 Tyrobp Rarb Ptprz1 Mapt Trpc5 Adcy3 Kcnip3 Nrgn Gnai1 Ntrk2 Tmod2 Camkk2 Dpysl4 Asic1 Cplx2
Ppp1r9a Adcyap1r1 Esr2 Limk1 Bdnf Gfap Rgs14 Grik2 Baiap2 Aff2 Grik1 Raver1 Icam5 Arhgef9 Stx1a Ryr3 Rps23rg1 Zdhhc7 Tamalin Tsc2 Dgke Trpv1 Slc17a7 Ube3a Stxbp5
Grik3 Epha4 App Neto1 Lepr Car1 Chrna2 Disc1 Gabbr1 Cdk5r1 Nr2f1 Sf3b2 Shank3 Adgrb1 Fzr1 Gal Plat Nrg1 Atxn1 Dgkb Kcnn2 B3gat1 Ptprt Serpine2 Clstn1
Cybb Itpka Gria2 Pten Lrfn2 Cacna1b Mtnr1b Cdh2 Ctnnd2 Rock2 Cnr1 Slc6a2 Slc24a2 Ncf1 Kif3b Pink1 Psap Arc Elfn1 Dlg4 Prrt1 Fyn Ncan Man2b1 Bcan
Rasgrf1 Efna3 Pak1 Ccr7 Phf21b Kalrn Grin2a Calb2 Usp14 Ccdc88a Clptm1 Lrrc4b Pak3 Ajap1 Slitrk4 Prnp Nell2 Eif4g1 Grn Tnc Creb1 Hdac2 Dpp6 Nsun5 Grm5
Tmem35a Itm2b Tspan7 Adcy2 Ythdf1 Mmp9 Gria1 Srr Sipa1l2 Thrb Ptger2 Thy1 Grm1 Eif4ebp2 Ptma Snca Fmr1 Kcnh3 Trib2 Tcf4 Dlg3 Pak2 Ftsj1 Eif2ak4 Mapk3
Ctnnb1
